Organism: Homo sapiens
Source: Harmonizome dataset CTD Gene-Chemical Interactions
Set type: chemical
Association: gene-chemical associations by manual literature curation
Measurement: association by literature curation

Genes (13):
- CCL3 (C-C motif chemokine ligand 3)
- CCNB1 (cyclin B1)
- CDC25C (cell division cycle 25C)
- CDK1 (cyclin dependent kinase 1)
- CXCL1 (C-X-C motif chemokine ligand 1)
- CXCL10 (C-X-C motif chemokine ligand 10)
- CYP1A1 (cytochrome P450 family 1 subfamily A member 1)
- CYP1A2 (cytochrome P450 family 1 subfamily A member 2)
- CYP3A4 (cytochrome P450 family 3 subfamily A member 4)
- GSTT1 (glutathione S-transferase theta 1)
- MLH1 (mutL homolog 1)
- MSH2 (mutS homolog 2)
- TNF (tumor necrosis factor)

Gene set: Sterigmatocystin
An organic heteropentacyclic compound whose skeleton comprises a xanthene ring system ortho-fused to a dihydrofuranofuran moiety. The parent of the class of sterigmatocystins. (Chemical Entities of Biological Interest Ontology, CHEBI_18227)
Link: http://ctdbase.org/detail.go?type=chem&acc=D013241
